spermatogenic failure 34
Rattus norvegicus, Rat Genome Database disease ontology annotations

A spermatogenic failure characterized by multiple morphologic abnormalities of the flagella, resulting in immotile spermatozoa and infertility that has material basis in homozygous or compound heterozygous mutation in the FSIP2 gene on chromosome 2q32.1.

Identifier: DOID:0111911
Synonyms: SPGF34
Parent terms: is a autosomal recessive disease; is a spermatogenic failure
Evidence codes: ISO sequence orthology

Genes annotated directly (1):
- Fsip2 (fibrous sheath-interacting protein 2): ISO from OMIM; ISO from ClinVar PMID:25741868
